Disease: autosomal recessive distal hereditary motor neuronopathy 2
Species: Homo sapiens
Database: Rat Genome Database disease ontology annotations
Description: A spinal muscular atrophy characterized by autosomal recessive inheritance of distal muscle weakness and muscle wasting primarily affecting the upper and lower limbswith onset typically in the first decade of life that has material basis in homozygous mutation in the SIGMAR1 gene on chromosome 9p13.
Identifier: DOID:0111065
Synonyms: autosomal recessive distal spinal muscular atrophy 2; dHMNJ; distal hereditary motor neuronopathy, Jerash type; distal hereditary motor neuropathy, autosomal recessive 2; distal hereditary motor neuropathy, Jerash type; distal motor neuropathy, Jerash type
Parent terms: is a autosomal recessive distal hereditary motor neuronopathy
Evidence codes: EXP inferred from experiment; IAGP association of genotype and phenotype

Genes annotated directly (1):
- SIGMAR1 (sigma receptor chaperone 1): EXP from CTD; IAGP from ClinVar; IAGP from OMIM; 4 more
